p38MAPK cascade (GO:0038066)
Rattus norvegicus, miEAA, GO Annotations indirect mature

microRNAs (2):
rno-miR-24-3p, rno-miR-350
